Organism: Sus scrofa
Source: Gene Ontology annotations
Aspect: molecular function
Evidence codes: IEA electronic annotation

Genes annotated directly (1):
- EPHX1: enables, IEA

Further genes annotated to more specific terms (7):
LTA4H, TMEM86A, TMEM86B, EPHX2, EPHX4, EPHX3, DHCR7

GO term: ether hydrolase activity
Catalysis of the hydrolysis of an ether bond, -O-.
Identifier: GO:0016803
Parent terms: is a hydrolase activity, acting on ether bonds
Child terms with annotated genes: epoxide hydrolase activity (5); leukotriene-A4 hydrolase activity (1); cholesterol-5,6-oxide hydrolase activity (1); alkenylglycerophosphocholine hydrolase activity (2)
